# protein autoubiquitination

Organism: Mus musculus
Source: Gene Ontology annotations
Aspect: biological process
Evidence codes: IBA biological aspect of ancestor; IDA direct assay; IEA electronic annotation; IMP mutant phenotype; ISO sequence orthology; ISS sequence or structural similarity

The ubiquitination by a protein of one or more of its own amino acid residues, or residues on an identical protein. Ubiquitination occurs on the lysine residue by formation of an isopeptide crosslink.

Genes annotated directly (23):
- Uhrf2 (ubiquitin-like, containing PHD and RING finger domains 2): involved in, IEA; ISO; ISS PMID:14741369
- Rnf112 (ring finger protein 112): involved in, IDA PMID:26212327
- Rnf186 (ring finger protein 186): involved in, ISS; IBA; IEA; ISO
- Traf6 (TNF receptor-associated factor 6): acts upstream of or within, ISO PMID:23776175 | involved in, IEA; ISO
- Rnf13 (ring finger protein 13): involved in, IDA PMID:19292867
- Rad18 (RAD18 E3 ubiquitin protein ligase): acts upstream of or within, ISO PMID:25023518
- Cbl (Cbl proto-oncogene): involved in, ISO; IEA
- Trim71 (tripartite motif-containing 71): involved in, IDA PMID:22508726
- Jade2 (jade family PHD finger 2): acts upstream of or within, IDA PMID:25018020
- Asb4 (ankyrin repeat and SOCS box-containing 4): involved in, IDA PMID:17636018
- Rnf220 (ring finger protein 220): involved in, IDA PMID:20170641
- Marchf7 (membrane associated ring-CH-type finger 7): involved in, IMP PMID:18410486; IBA
- Rnf133 (ring finger protein 133): involved in, IDA PMID:18574499
- Rag1 (recombination activating 1): involved in, IDA PMID:14671314
- Trim37 (tripartite motif-containing 37): involved in, IBA; IEA; ISO
- Ube4b (ubiquitination factor E4B): acts upstream of or within, IDA PMID:23509263
- Ube3d (ubiquitin protein ligase E3D): involved in, IBA; IEA; ISO
- Ltn1 (listerin E3 ubiquitin protein ligase 1): involved in, IDA PMID:19196968
- Trim58 (tripartite motif-containing 58): involved in, IDA PMID:25241935
- Hectd1 (HECT domain E3 ubiquitin protein ligase 1): acts upstream of or within, IMP (has input UniProtKB:Q69ZR2; has output PR:000044487) PMID:22431752
- Rnf183 (ring finger protein 183): involved in, IMP PMID:29300766; IEA; ISO
- Trim30a (tripartite motif-containing 30A): involved in, IMP PMID:18345001
- Traf2 (TNF receptor-associated factor 2): involved in, IEA; ISS; ISO

Genes annotated directly: involved in, IEA; ISO (19):
Amfr Cul3 Ddb2 Dtx3l Ercc8 Itch Mdm2 Nfx1 Rnf141 Rnf208 Rnf41 Rnf8 Trim11 Trim17 Ube2b Ube2d2a Ube3a Uhrf1 Wwp2

Genes annotated directly: involved in, ISS; IEA; ISO (15):
Lrsam1, Rnf115, Sh3rf3, Klhl24, Marchf5, Rnf122, Stub1, Trim13, Brca1, Rnf146, Rnft1, Sh3rf2, Rnf185, Ube2t, Prkn

Genes annotated directly: involved in, ISS; ISO (9):
Sh3rf1, Rnf187, Trim21, Rnf213, Rnf19b, Rnf4, Cnot4, Rchy1, Obi1

Genes annotated directly: involved in, ISO (7):
- Bfar (bifunctional apoptosis regulator)
- Rnf10 (ring finger protein 10)
- Rnf11 (ring finger protein 11)
- Rnf181 (ring finger protein 181)
- Trim52 (tripartite motif-containing 52)
- Trim68 (tripartite motif-containing 68)
- Ube2d3 (ubiquitin-conjugating enzyme E2D 3)

Identifier: GO:0051865
Synonyms: protein auto-ubiquitination; protein auto-ubiquitinylation; protein autoubiquitinylation; protein self-ubiquitination; protein self-ubiquitinylation
Parent terms: is a protein ubiquitination
